Phenotype: scapular bone hypoplasia
Species: Mus musculus
Database: Mouse Genome Informatics, Mammalian Phenotype annotations of single-gene genotypes
Description: decrease in the number of normal cells in normal arrangement in the scapular bone, typically resulting in decreased size
Identifier: MP:0004344
Synonyms: hypoplastic scapular bone
Parent terms: is a small scapula

Genes whose perturbation gives this phenotype (1):
- Sox9 (SRY (sex determining region Y)-box 9): Sox9<tm1.1Gsr>/Sox9<+> PMID:11857796
